# normal asymmetric protein arginine dimethylation during vegetative growth

Organism: Schizosaccharomyces pombe
Source: PomBase single-locus phenotype annotations

A cellular process phenotype observed in the vegetative growth phase of the life cycle in which the methylation of peptidyl-arginine to form peptidyl-N(omega),N(omega)-dimethyl-L-arginine in one or more specific proteins, or of specific protein sites, is normal (i.e. indistinguishable from wild type).

Genes whose perturbation gives this phenotype (2):
- rmt3 (ribosomal protein arginine N-methyltransferase Rmt3): rmt3delta (deletion, Western blot assay) PMID:17213188
- skb1 (protein arginine N-methyltransferase Skb1): skb1delta (deletion, Western blot assay) PMID:17213188

Identifier: FYPO:0006124
Synonyms: normal peptidyl-arginine methylation, to asymmetrical-dimethyl arginine, during vegetative growth
Parent terms: is a normal protein modification during vegetative growth
